# Luteal cells

Organism: Homo sapiens
Source: PanglaoDB
Organ: Reproductive
Germ layer: Mesoderm

Canonical markers (3):
AKT1, LHCGR, PRLR

Other markers (24):
PLIN5, AIF1L, PGAM1, RORA, BHMT, SLC16A2, ADAMTS1, HSD3B1, GAPDH, SFRP4, TMEM86A, GAMT, DHCR7, AVPI1, SDC1, CYP11A1, CHKA, EPHX2, FKBP5, CITED4, PMPCB, BCAT1, ME1, EPDR1
